Organism: Homo sapiens
Source: Enrichr library Rummagene signatures
Set type: gene sets mined from supplementary tables of open-access papers
Resource: https://rummagene.com/

Labelled up (26):
BAG4, BCL2L10, BFAR, BID, BIRC8, BNIP2, BNIP3L, CASP3, CASP4, CASP5, CD70, CRADD, DFFA, LTBR, MCL1, TNF, TNFRSF10A, TNFRSF10B, TNFRSF10C, TNFRSF10D, TNFRSF25, TP53BP2, TP73, TRADD, TRAF3,
XIAP

Gene list: PMC6259838-molecules-16-02375.nxml--Up-Regulated By PAC Treatment
Study: PMC6259838
